# FOCAL EPILEPSY

Organism: Homo sapiens
Source: Enrichr library Jensen DISEASES Curated 2025
Set type: genes associated with a disease
Resource: http://diseases.jensenlab.org/

Genes (10):
- MICAL1 (microtubule associated monooxygenase, calponin and LIM domain containing 1)
- DEPDC5 (DEP domain containing 5, GATOR1 subcomplex subunit)
- NPRL3 (NPR3 like, GATOR1 complex subunit)
- CHRNA2 (cholinergic receptor nicotinic alpha 2 subunit)
- CHRNA4 (cholinergic receptor nicotinic alpha 4 subunit)
- NPRL2 (NPR2 like, GATOR1 complex subunit)
- RELN (reelin)
- KCNT1 (potassium sodium-activated channel subfamily T member 1)
- LGI1 (leucine rich glioma inactivated 1)
- CHRNB2 (cholinergic receptor nicotinic beta 2 subunit)
